Short nail
Homo sapiens, Human Phenotype Ontology gene annotations

Decreased length of nail.

Identifier: HP:0001799
Synonyms: Short nails
Parent terms: is a Aplasia/Hypoplasia of the nails

Genes with this phenotype in their diseases (18):
- ATP6V0A2 (ATPase H+ transporting V0 subunit a2): wrinkly skin syndrome (OMIM:278250)
- B3GALT6 (beta-1,3-galactosyltransferase 6): spondyloepimetaphyseal dysplasia with joint laxity, type 1, with or without fractures (OMIM:271640)
- DPYD (dihydropyrimidine dehydrogenase): Dihydropyrimidine dehydrogenase deficiency (ORPHA:1675, occasional)
- FLNB (filamin B): Larsen syndrome (ORPHA:503, very frequent); Larsen syndrome (OMIM:150250)
- GPC3 (glypican 3): Simpson-Golabi-Behmel syndrome type 1 (OMIM:312870, 1/1)
- HOXA13 (homeobox A13): hand-foot-genital syndrome (OMIM:140000, 1/1)
- IFT122 (intraflagellar transport 122): cranioectodermal dysplasia 1 (OMIM:218330)
- IFT140 (intraflagellar transport 140): Cranioectodermal dysplasia 5 (OMIM:621180, 3/3)
- IFT43 (intraflagellar transport 43): cranioectodermal dysplasia 3 (OMIM:614099, 2/2)
- IHH (Indian hedgehog signaling molecule): acrocapitofemoral dysplasia (OMIM:607778, 4/4)
- LMNA (lamin A/C): Restrictive dermopathy (ORPHA:1662, occasional)
- MED16 (mediator complex subunit 16): Guillouet-Gordon syndrome (OMIM:621220, 5/5)
- NOTCH2 (notch receptor 2): acroosteolysis dominant type (OMIM:102500)
- NPR2 (natriuretic peptide receptor 2): acromesomelic dysplasia 1, Maroteaux type (OMIM:602875)
- PTBP1 (polypyrimidine tract binding protein 1): STAD syndrome (OMIM:621495, 1/1)
- SOX9 (SRY-box transcription factor 9): campomelic dysplasia (OMIM:114290, 1/5)
- WNT10A (Wnt family member 10A): odonto-onycho-dermal dysplasia (OMIM:257980, 3/3)
- ZMPSTE24 (zinc metallopeptidase STE24): Restrictive dermopathy (ORPHA:1662, occasional); restrictive dermopathy 1 (OMIM:275210)

Genes in whose patients this phenotype was looked for and not seen (1):
- MAU2 (MAU2 sister chromatid cohesion factor): Cornelia de Lange syndrome 7 (OMIM:621570, 0/16)
